# E2f1 (E2F transcription factor 1) (part 2 of 3)

Organism: Mus musculus
Source: TFLink, small- and large-scale evidence

Targets, continued:
Surf4, Tbc1d8, Agfg2, Selenoh, Ppp5c, Ggct, Spdl1, Ift74, Epha5, H6pd, Fkbp5, Rsl24d1, Sgk1, Gpc1, Apobec1, Podn, Wrn, Slpi, Zfp251, Gm10382, Kpnb1, Cyp2j6, Picalm, Kcnq4, Septin3,
Tada2a, Tnks2, Cenps, Hsf2bp, Swt1, Llgl1, Hmgn5, Lgals1, Mtmr7, Uchl1, Hbp1, Zfp1005, Optn, Prss51, Calm1, Kcnt2, Dusp4, Marcks, Chmp5, Cers5, Pola2, Adad1, Mms19, Rps29, Slirp,
Pigp, Rbm27, Cfap36, Zfp874a, Has3, Gm9955, Txnl4a, Clk3, Ints6l, Sppl2a, Setd6, Asb8, Psma2, Drc8, Tbkbp1, Ttc7b, Prdx3, Chic2, Gpx8, Snrnp27, Tnfrsf10b, Senp3, Armh4, Cyp2j9, Plekhb2,
Gpatch2l, Zfp975, Myo19, Tbc1d2, Lamtor3, Rab11fip3, Coa7, Dnajc22, Ppfia3, Arid1b, Ythdf3, Mmd, C5ar2, Spire2, Atp5f1d, Timm17a, Nfatc3, Gcat, Magoh, Clec4e, Prr11, Bet1, Gspt1, BC034090, Smc6,
B3gat1, Npm1, Ccdc136, Syde2, Krabd3, Cpsf7, Ptprm, Tnrc6a, Pik3r1, Golm2, Fblim1, Exo5, Gal3st3, Zfp472, Stim2, Dph6, Yju2, Syndig1, Ccm2, Herc1, Prkdc, Dusp14, Tmc7, Septin11, Atg10,
Cbx5, Virma, Cfap300, Lin7c, Ccsap, Cnot1, Cep76, Zfp74, Elk4, Trim52, Cgnl1, Fam221b, Ranbp1, Sgk3, Prrg4, Sh3glb1, Tmem151a, Mfsd1, Il3ra, Selenop, Bach2, Tank, H3-3a, Jak3, Zrsr2-ps1,
Plaat3, Ranbp9, Plekhg3, Mapkapk3, Cdca3, Bloc1s1, Sft2d1, Otud7a, Snx5, Trappc2, Lamc1, Cstl1, Gucy1a2, Bad, Pkn2, Nf1, Plk5, Klf7, Sirt6, Cacna2d3, Zdhhc7, Ccnk, Ttl, Ddx49, Pnpla6,
Wdr82, Slc10a3, Fn3krp, Spcs1, Rida, Cers4, Rps13, Pfdn4, Pxylp1, Zfp710, Amfr, Ppcs, Zfp608, Det1, Tubb5, Copg2, Zfp467, Timm10, Iscu, Cyrib, Ssh2, Tpst1, Abhd8, Wbp2, Ptger1,
Atmin, Cnpy1, Dennd5a, Plekhj1, Mtx3, Mylk, Kctd15, Sec61b, Ccdc122, Fbln1, Ssrp1, Vav3, Fbxo36, Ptchd1, Dll1, Ogt, Crmp1, Faxc, Tpd52, Dlk1, Chd4, Edn1, Pigh, Capza2, Arl6ip1,
Adgrl2, Cct8, Ica1, Sat1, Sh3kbp1, Pip5k1a, Srprb, Sin3a, Rp9, Lrrc40, Qsox2, Sdc1, Acp2, Wdfy2, Slc1a4, Zfas1, Crip2, Wtap, Smim29, Ddx39a, Bud23, Dnah6, Tfrc, Slc33a2, H13,
Myo18a, Rab7, Rps25, Gm42957, Fancc, Ppp1r10, Dmap1, Sh3bp4, Kctd21, Gm9958, Cul1, Akirin1, Zfp696, Senp6, Snx25, Diras1, Cerkl, Zfp1006, Ndufa7, Cdh23, Proser2, Dnajb2, Pnisr, Fgf3, Vps13b,
Capn7, Fbxo21, Esf1, Polr3e, Ddx17, Rcor1, Alg8, Srm, Gng10, Cyct, Xkr6, Dido1, Mta1, Mroh1, Trak2, Clk2, Nutf2, Upp1, Capn10, Slc6a16, Vdac2, Smox, Rabep1, 2610021A01Rik, Arhgef40,
Nrep, Kcng1, Rmp64, Sh2d3c, Sulf2, Dpf1, Itch, Tmem229b, St6galnac2, Stox2, Usp20, D930048N14Rik, Olfm1, P4htm, Gm29427, Rnf4, Cul4a, Brox, Pif1, Tmem125, Cep83, Bnip3, Pnldc1, Srp14, Eid2b,
Ppp1r37, Slc25a16, Hormad1, Pgk1, Zscan29, A130051J06Rik, Polk, Gm28036, Trpv4, Gls2, Vezf1, Trim16, Adamtsl3, Pex5, Mrtfa, Arhgef17, Sh3tc1, Elovl7, Sfswap, Fiz1, Ranbp17, Tstd3, Asf1b, Srek1ip1, Ndufa1,
Cdyl2, Taok1, Cyb5a, Vma22, Npat, Nr2f1, Dohh, Tapbp, Heatr5a, Rnf170, Scamp4, Tiparp, Kif26a, Igsf10, Pdzrn4, Clcc1, Ambra1, Fzd3, Nxph3, Nxn, Tdrd5, Atp5f1a, Psmc5, Cdc42bpb, Zfp335,
Tagap, Slc29a2, Washc5, Agl, Stk36, Serpinb2, Trdmt1, U2af1, Actn3, Camsap2, Pkd2, Tatdn2, Kctd20, Lsm1, Myef2, Maml1, Nme6, Aph1c, Smurf1, Steap1, Pwwp2a, Gbx1, Prss23, Rnf215, Gm19345,
Kdm2b, Apoe, Cep89, Ppp1r2, Pecr, Sh3gl2, Phkg2, Sec63, Rheb, Tcp11l2, Polr3g, Slc20a2, D430041D05Rik, Adar, Arhgap10, Zfp623, Npc1, Fzd8, Mfsd11, Myh10, Carmil1, Ccdc25, Ralgapb, Tcp1, Syt3,
Coxfa4l3, Nkx3-1, Tgfbi, Atf5, Ankrd13a, Dctd, Spart, Ostc, Lrp11, Golm1, Neil3, Plcg1, Upf3b, Cspg5, Top3b, Selenot, Cfap410, Lgi3, Atg3, Antkmt, Kdm3b, Elmo2, Thoc6, Mideas, Dennd11,
Dpy19l1, Cep70, Cacna1d, Xtbd1, Kcnh2, Ccdc127, Ech1, Fzr1, Atxn2, Cep131, Polr2m, Uqcc4, Fam20c, Zswim8, Nufip2, Col8a2, Tmem208, Ehmt2, Slc41a1, Uba6, Vhl, Mpg, Pex16, Copz1, Zc3h14,
Cnot10, Tyw2, Tpst2, Eif4ebp2, Gm20431, Dmwd, Bpnt1, Fbxo42, Tmem67, Stk11, Mnat1, Arl10, Amz2, Tmed5, Slc35a4, Rb1cc1, Cep57l1, Efcab11, Mapk1, Cnbp, Hmgxb3, Nuak1, Aars1, Ppm1g, Zfp395,
Spata6l, Pde6d, Ofd1, Eml6, Fubp3, Glis1, Fktn, Fam193b, Sh3rf1, Ifitm1, Osbp2, Zfp644, Evc, Antxr2, Capn15, Gtf2ird2, Axl, Atp5if1, Bspry, Cnppd1, Vstm2l, Myd88, Pprc1, Wdr3, Slc1a5,
Vegfa, Syf2, Cfap184, Pcgf3, Mars1, Haus7, Iqgap1, Tmem216, Wrap73, Cpsf4, Fundc2, Hmbs, Meiob, Med1, Fam8a1, Cavin1, Syk, Mtres1, Pitpnm2, Gm26566, Chchd4, Szrd1, Dera, Cercam, Snx30,
Dedd2, Abcb1a, Wipi2, Ifrd2, Pabir1, Maneal, Cdh1, Kdsr, Rcl1, Nol6, Alas2, Rcc1, Clpb, Eral1, Wdr70, H1f2, Utp18, Cadm1, Ndufb5, Pcare, Fosl1, Hltf, Spats2l, Isg20l2, Hoxa1,
Mphosph10, Zfp113, Gm3625, Gm10961, Igsf11, Ncoa6, Jmjd7, Tuba1a, Gga3, Sema6b, Afmid, G2e3, Trim30a, Slc4a9, Fam131b, Znrd2, Rab11fip5, Map4k4, Mapkbp1, Inpp5e, Gla, Mrpl30, Yipf5, Srbd1, Gfus,
Telo2, Rbpj, Ms4a4c, H2ac7, Drd2, Zbtb24, Chchd7, Pclo, Trmt1l, Mdh1b, Adgrv1, Tbc1d4, Dmac1, Anxa4, Nedd9, Rrs1, Ubr5, Dbi, Zfp28, Stk24, Chd5, Micu1, Ablim1, Orc1, Tceanc,
Tro, Vcf1, Nt5c3, Nnt, Odf2l, Vcpkmt, Hexim1, Atp12a, Ppil3, Mxd3, Zmynd11, Trmt1, Fstl1, Ccp110, Itprid2, Trim37, Dad1, Ywhag, Trmt10a, 4930507D05Rik, Arhgef18, Atxn7l3b, Mctp1, Dync1li2, Scd1,
Jag1, Atl3, Uhrf2, Asb15, Pcyox1, Dnttip2, Ankmy2, Leo1, Actn4, Dus4l, Sephs2, Dpp8, Castor2, Plcb2, Fastkd3, Wbp1, Vangl1, Ascc1, Phf24, Phc3, Nkd2, Cntrl, Fkbp3, Pgap3, Or6c65,
Fcf1, Tmed1, Cobll1, Gm5141, Tmem165, B9d1, Tor3a, Ss18l1, Hacd1, Ndufv2, Tmem8b, Ergic2, Reep3, Mrps2, Fmnl1, Vps25, Prmt7, Dcun1d5, Ice1, Msto1, Stap1, Edc3, Cep152, Rgma, Sil1,
Vps33a, Zmym4, Tmem184c, Pus7, Cep85l, Rrm2, Irak1, Rexo4, Grpel2, Mmp24, Nck2, Mrpl49, Zfp367, Vps18, Metap1, Hells, Cnot2, Msl1, Ect2, Tvp23a, Shisa8, Nfya, Mad2l1bp, Brf2, Prickle1,
Fem1a, Chmp6, Trp53rka, Enpp1, Oaz1, Zfp263, Daam1, Cep350, Tmem18, Ppp2r5e, B4galnt1, Eri1, Gemin2, Snrnp200, Tmem186, Vps41, Mrpl32, Gprasp3, Hic1, Pla2g5, Cr1l, Tubb4b, Trafd1, Dennd1b, Nek11,
Nat8f4, Map3k2, Rsrc1, Alg10, Ddx56, Riox1, Asxl2, Cct3, Hsd17b10, Mrm1, Suz12, Agk, Atp6v0a1, Atf7ip, Dph2, Ccdc15, Tsg101, Rictor, Pls3, Pla2g7, Mrpl55, Or2ag12, Slc30a4, Gja1, Susd2,
9430015G10Rik, Gclc, Tsacc, Rassf3, Septin9, Ankra2, Efr3a, Rpl10, Stx4a, Syt12, Rfng, Tox4, Lrfn3, Lnx2, Me2, Med31, Nanos1, Mrps5, Ubac2, Atrnl1, Myrip, Exosc3, Lysmd1, Arl2, Fbxo43,
Ptafr, Rrp1, Sec62, Atp5mf, Thoc2l, Junb, Sack1a, Stx11, Zfp770, Tbc1d7, Zfp607a, Ppp6r3, Bcdin3d, Nup153, Ryk, Dph3, Ankrd24, Trp53inp2, Zfp646, Cdc5l, Pfdn1, Grip1, Tnfrsf22, Prrt3, Tcl1,
Smim30, Heg1, Arhgef4, Dapk3, Sel1l3, Lcp2, Dmtn, Rapgef2, Tpgs1, Cyria, Zfp426, Atg14, Mphosph9, Fgf9, Tbc1d16, Mre11a, Tango2, Zbtb43, Sec14l4, Ncln, Lyrm9, Tab2, Unc13a, Surf6, Ndufa5,
Mocos, Fam178b, Gins3, Cdpf1, Palm3, Zmiz2, Tmem41a, Ddx51, Ppp2r3d, Mtss2, Slc35b1, Zfp119a, Scn1b, Vsig10, Ufc1, Taf4, Gnb4, Akr1e1, Bax, Mis12, Stradb, Pole3, Dynlt1, Tmem82, Tsc22d1,
Ralgapa2, Rfwd3, Esrrb, Gbx2, Cox5b-ps, Tsc22d3, Gatb, Saysd1, Slc30a2, Glipr2, Dcp1b, Ttc21a, 4930469K13Rik, Rpl27, Dtd2, Rnps1, Paip1, Nptx1, Polg, Bckdhb, Ppef2, Prkcb, Zfp995, Tomm70a, Myo1b,
Tmco6, Sec61a1, Myrf, Ssbp1, Marf1, Cycs, Fam13b, Zfp438, Creb3, Tcirg1, Psma4, Fnta, Wwp1, Smap2, Prpf40b, Tmod3, Terf2, Man1a, Tspan18, Agbl5, Lsm14a, Pfkfb2, Dgcr8, Pdk4, Usp9x,
Fmn1, Lrch3, Dipk1b, Mycn, Mgmt, E130114P18Rik, Cry2, Ncf1, Rps11, Togaram1, Eif1b, Tfb1m, Cd151, Rufy4, Rhot2, Tdrp, Lsm5, Cabyr, Pheta1, Tmem223, Gm19684, Ebna1bp2, Gm21411, Pycard, Mme,
Taf4b, Abhd17b, Zfp36, Knop1, Rasl10a, Spsb4, Mettl13, Pcsk7, Invs, Ap2a2, Fermt2, Ctsb, Kcnh1, Pak4, Pum3, Foxo3, 6430550D23Rik, Def8, Arl4a, Slc30a9, Pacs2, Zfp26, Haus2, Dnaja4, Tssk6,
As3mt, Pyurf, Snrpg, Zkscan1, Tmem267, Gdpgp1, Polh, Brf1, Lnpk, Prps2, Uap1l1, Art3, Kars1, Tmem106a, Zfp110, Ddx10, Pcbp4, Aamp, Gas6, Ap4b1, Rhobtb3, Amer3, Ppfibp1, Ppp4r3b, Mvd,
Atp8a2, Med11, Hadh, Tbccd1, Slx4ip, Kif21a, Rock2, Prdm2, Mdc1, Mlxip, Tmem106c, Frmd5, Smchd1, Plxnc1, Cux1, Alg2, Izumo2, Emilin2, Srrm2, Epb41l2, Spdya, Mettl3, Baz1b, Rassf1, Urb2,
Dnmt3a, Rabepk, Thrb, Tceal9, Rps6kb1, Rsl1d1, Nubpl, Ndufa12, Ddx20, Snx18, Mtap, Casp3, Ubxn1, Ssr1, Zfc3h1, Mt-Cyb, Snai2, Bag3, Pskh1, Nap1l4, Bcs1l, Slc2a1, Hnrnpa1, Ldha, Ldlr,
Slc25a4, Tomm6, Mef2a, Siva1, Zfp639, Metrn, Rps23, Ppp4r1, Fbxl13, Rcn1, Ddx3y, Pnp, Chsy1, Btg2, Pm20d1, Nagk, Adpgk, Aldh6a1, Mthfs, Itgb1, Rapgef6, Arhgef28, Hmx1, F3, Trip11,
Kat2a, Eif3b, Pvr, Rnf41, Ttc17, Apbb1, Atg2b, Cdnf, Gm20503, Slc38a7, Mgat5b, Tuba4a, Mob4, Pabir2, Toe1, Lamc3, Sugp1, Smarca4, Cop1, Wdr62, Ndufs6, Mcl1, Fam110a, Tbc1d10a, Tram1,
Camk2n1, Gpr155, Mtus1, Pip4k2c, 2610318N02Rik, Bcl6, Cyhr1, Dpy30, Usp10, Vac14, Zfp637, Tenm3, Snap91, Rab24, Pxdn, Wdr18, Trim7, Per3, Ntn1, Pctp, Mboat2, Wdr5, Napa, Spsb3, Epm2a,
Mpzl3, Prss48, Zfp27, Gcc1, Bloc1s5, Gpr26, Npas2, Ttc7, Slc7a2, Tmem205, Vti1a, Psmb5, Gnas, Cblb, Phactr2, Kcnk6, Smim17, Zfp36l1, Rint1, Comt, Ndc1, Rps23rg1, Map3k1, Gpr27, Bcl3,
Rtf1, Fam131c, Cnbd2, Zkscan8, Gm6871, Mtf2, 9530068E07Rik, Tapt1, Cdkn2aip, Fam114a2, Fau, Trem1, Zmym1, Wls, H2ac23, Alkbh7, Ncbp3, Prps1, Cspg4, Tube1, Sorcs1, Pcdh19, Fasn, Aifm3, Frrs1l,
Gpr137, Il13ra1, Mbd2, Slc25a11, Galnt2, Tfpt, Cep78, Rad51ap1, Oasl1, Cdc16, Zfp839, Cyb561a3, Eif3l, Trappc1, Ttc13, Glrb, Rnf25, Brca1, Zbtb44, Nup58, Irak1bp1, Etfb, Srp72, Polr3gl, Eif4ebp1,
Ptbp3, Nin, Cdc26, Srp19, Gas2, Mrm2, Ca9, Dcp1a, Nat8f1, Rps18, Cenpq, Ahcyl1, Fbxw8, Cand1, Calb2, Zbtb8os, Cpox, Dstyk, Atp1b3, Ywhaz, Tmem59, Ttc5, Cyb5d1, Fam168b, Dus2,
Pdzd8, Atp5me, 1700018B08Rik, Gpcpd1, Limd2, Peds1, Ocln, Brd1, Znhit2, Prrg1, Lrriq4, Letmd1, Dhrs3, Tulp3, Eri2, Hdhd5, Sf3b1, Clstn2, Tut1, Mctp2, Rmi2, Kpna3, Sfrp1, Msrb3, Ddx19a,
Atg4c, Mapkap1, Gpkow, Ifngr2, Mrps15, Wdr55, Ube2j1, Prr3, Cab39, Map3k13, Sorl1, Kctd5, Synj2bp, Rer1, Reps2, Tbpl1, Brd9, Larp1, Tmem70, Micos13, Mapk13, Sc5d, Tial1, Rbm43, Pard3,
Arfgef2, Crlf1, Cks2, Tspan17, Ddhd2, Pak2, Acbd4, Pik3c2b, Acvr2a, Cacna1i, E2f1, Lztr1, Rrp12, Misp3, Robo4, Ube2g2, Idh3b, Nkx2-2, Hyal1, Lamb1, Saraf, Prdm6, Nop10, Slc25a39, Gcnt1,
Mapk8ip2, Vgll4, Fam234a, Zfp280b, Fuom, Plk4, Gtf2ird1, Cables2, Noxo1, Tsnax, Rai14, Efcab14, Cxxc5, Sall3, Tnrc18, Dnaaf10, Wdr76, Lpcat3, Rras, Chchd5, Elovl4, Slc35f5, Popdc2, Las1l, Ndufb6,
Cep20, Map1s, Lrrc28, Papola, Atp5f1c, Zfp629, Rap1b, Cxxc4, Ppm1d, Ptpra, Ccng1, Col4a1, Sec11a, Blzf1, Psmd11, Smarcad1, Gm43552, Evl, Ppp6c, Celf2, Gm21981, Ngly1, Pnkd, Slc12a5, Eif3h,
Mta3, Ago4, Tmem132b, Ncoa7, Trim24, Rab1b, Coa4, Adam23, Fryl, Kri1, Rgl1, Rusf1, Rhbdd3, Tmem126b, Kbtbd4, Ptch1, Prkab2, Arap2, Csnk2a2, Pcm1, Kras, Tgfbr2, Gca, Acaca, Stat5b,
Celsr3, Tent4b, Emc10, Kcns3, Acadl, Pmel, Atp13a1, Gcnt2, Uba1, Slc36a1, Cat, Magt1, Timm13, Wipf3, Srpra, Nek1, Tubgcp2, Sra1, Orai3, 1110004F10Rik, Eif5a, Bst2, Tbl3, Ccn1, Rdh11,
Rhoq, Chd8, Mdh1, Asns, Dag1, Vps51, Dennd5b, Adcy5, Gne, Nlgn2, H3c1, Vps37a, Atxn10, Hipk2, Cav2, Ubac1, B4galt7, Abitram, Gnai1, Prdm11, Nptx2, Rubcn, Arvcf, Grina, Sgo1,
Slc35g1, Zfp688, Hyou1, Tmem80, Cmtm7, Cdc27, Cdca4, Men1, Gemin8, Rpl8, Actn1, Aatf, Igfbpl1, Coa6, Bckdha, Abcc8, Epb41l3, Rsad2, Pid1, 1700064H15Rik, Tkt, Dbt, Rpl22l1, Mgat2, Ext2,
Ube2a, Ttc14, Eif5, Prkd1, Fhl4, Cdk13, Sirt4, Ctnnbip1, B230217C12Rik, Galt, Pwwp3a, Ercc2, Paqr4, Phyh, Mterf2, Mccc2, Orai2, Mfhas1, Atp7b, Klhl20, Stoml2, Nampt, Sgsm1, Zfp182, Gm21969,
Agbl3, Glipr1, Atf6, Rpl13a, Arf1, Tti1, Hmgxb4, Gga2, Grk6, Kif13a, Pgs1, Abce1, Inf2, Zc3h6, 6820408C15Rik, Kifc3, Cnep1r1, Copz2, Ints13, Igbp1, Ilrun, Psmc3ip, Gabarapl2, Bbs5, Trp53bp1,
Nsun5, Dnaaf4, Apobr, Hps3, Tfeb, Rhbdf2, Ihh, Arfrp1, Scaf1, Tmem259, Sart3, Bmp8a, Rps6ka6, Gm29094, Prorp, Garre1, Trim13, Mrpl52, Apba3, 1700056E22Rik, Psme3, Gatad2a, Pdhb, Trp53bp2, Sucla2,
Tmsb4x, Arhgef5, Poc1b, Ackr3, Lamtor2, Tardbp, Slc66a1, Cwf19l2, Smarcc1, Icam5, Xiap, Birc6, Uba2, Shoc2, Kcnb2, Snx2, Mark2, Ints2, Slc6a12, Snd1, Flywch2, Fbxl4, Saxo2, Sec13, Ap3b1,
Ccdc59, Mgll, Sik1, Garem2, Mcur1, Tef, Ncaph, Dll3, Nprl3, Bbx, Eci2, Trim25, Clcn3, Rpl21, Plxna3, Lsmem1, Lyn, Slc72a1, Fkbp2, Tmem183a, Gpsm2, Dhdds, Gsta3, Polm, Pithd1,
Med9, Smyd5, Osmr, Mageh1, Tma16, Trip4, Tjp1, Ism2, Steap3, Tnk2, Epop, Zmym5, H2az2, Or1ad6, Copb1, Tent5b, Zfp638, Mkln1, Pfn1, Wapl, Gna11, Elavl3, Pcsk4, Lmnb2, Aff1,
Slc12a4, Cimip2a, Egln2, Wrnip1, Rfk, Zfp768, Faap24, 9130230L23Rik, Uqcr10, Sdc4, Ulbp1, Sox4, Prdx6, Pidd1, Miga2, Hcn3, H2ac21, Ap1s2, Nup85, Arid4b, Zfp618, Ppp1r8, Trappc10, Rangap1, Fes,
Srgap1, Hivep2, Pdlim1, Cnot4, Septin10, Slc38a1, Dhfr, Ppp1r14a, Ankrd17, Kcnab1, Dock7, Ctsc, Commd5, Casz1, H2-Q4, Dock10, 2310022A10Rik, Crocc, Abca3, Myl6, Nmnat3, Ube2b, Ruvbl2, Tubgcp5, Ssbp4,
Prdm1, Nudcd2, Bcl11a, Top6bl, Plod3, Rps21, Samd8, Lmo4, Slc9a1, E2f4, Plekhh1, Pgpep1, Tmem150a, Ets2, Supt16, Hunk, Tsr2, Hmga1, Gfer, Fabp5, Ipo13, Sh3pxd2b, Hsp90ab1, Eif3m, Cryz,
Kdg4, Setdb2, Vegfc, Ptges, Ahnak2, Eva1b, Socs4, Tmem243, Elovl3, Ttll11, Gin1, Tpk1, Lrsam1, Trmt6, Snrpf, Als2cl, Ubqln2, S100a8, Cd9, Ache, Dpm3, Rnf32, Arhgdia, Ergic1, Dstn,
Rbis, Ndrg1, Iqcb1, Tamm41, Ap1g2, Pdgfra, Aff4, Gpa33, Ppid, Fig4, Zfp105, Fgfr4, Marchf8, Map3k5, Pim3, Coa3, Tcea3, Tha1, Dnaja2, Nemf, E2f6, Zfp821, Naa60, Zfp51, Nfkb1,
Tfec, Ift46, Satb2, Stx3, Plekha4, Tmem170, Spint1, Katnip, Clip3, Snrpd3, Tex261, Lrba, Itpka, Vmn1r235, Fam229b, Zfp599, Unc5b, Tox3, Psrc1, Slc5a12, Slc30a7, Ptprg, Nfe2l2, Blmh, Nfe2l1,
1810010H24Rik, Tsc22d4, Ghr, Xpo6, Aurkaip1, 4933430I17Rik, Gjb4, Pwwp2b, Trrap, Smo, Gse1, Samd15, Nthl1, Rwdd1, Dusp22, Snx3, Exoc1, Pmpcb, Zmat2, Rpl10a, Hexim2, Snx21, Mdm4, Stxbp1, Eif4enif1,
Dhrs7b, Ago2, Kl, Ftsj3, Dnajc19, Slc25a40, Mzt1, Ccdc18, Sync, Pbld1, Chn2, Riok2, Spcs3, Ankrd6, Mad2l1, Rnf2, Dyrk1b, Myl12b, Tollip, Nsmce2, Dennd1a, Plk1, Foxred1, Atg16l1, Srrt,
Mrps26, Ccdc68, Hsf1, Mtco1, Slmap, Sf1, Ric8a, Pex19, Gab2, Ebag9, Med26, Stag1, Paf1, Atp1b2, Mia3, Ifi30, Rhof, Cep295, Ppp1r1a, P2ry14, Numb, Ankrd26, Zbtb22, Vmp1, Gm10644,
Pkig, Zeb1, Scaf11, Nudt9, Clgn, Nans, Adamts7, Tab1, Lemd2, Tepsin, Slc6a2, Zfp62, Rsbn1, Ptgr1, Fads6, Tex15, Eloc, Cacna2d1, Abca5, Smarcd3, Actr3, Pars2, Gphn, Cbr4, Lnpep,
Dram2, Phc2, Phtf2, Stxbp2, Lrrc10b, Mttp, Rps6ka3, Timm8b, Szt2, Pomgnt1, Mus81, Phlda3, Sccpdh, Dync1li1, Usp39, Slc17a9, Cdh24, Etv5, Pkd1, Mafg, Golim4, Coro2b, Svil, Tra2b, Rbks,
Zfp532, Ero1b, Arid5a, Tmx3, Hinfp, Prkcz, Snrk, Fbxo27, Cpeb3, Sbds, Atrip, Ostf1, Prkch, Xbp1, Cdh3, Elf2, Srsf11, Lix1l, Zfp141, Lcp1, Ube2w, H4c1, Mettl21a, Lsm4, Smg7,
Vrk2, Sptan1, Crlf2, Mrpl41, Ilk, Stam2, Lsm12, Nkiras2, Sertad1, Rnf103, Rap1gap2, Fuca1, Ktn1, Rnf144a, Ydjc, Napg, Tax1bp1, Ripk2, App, Irf5, Smc3, Nexn, Thada, Cebpb, Prelid3a,
Mllt10, Ipmk, Snx11, Abraxas1, Ifih1, Slc25a23, Pcif1, Wdr44, Suds3, Flot2, Ube2h, Creld2, Ptch2, Hmmr, Ptpn14, Cit, Dbn1, Endog, Spaca6, Dpm2, Ccdc88b, Ap2a1, Iqsec1, Ccdc50, Camk2d,
Myl12a, Zswim4, Mgst1, Ildr2, Ostm1, Skor1, Ift140, Rab10, Arl5b, Cmc2, Borcs5, Ext1, Atp13a3, Rnf111, Tep1, Zfp1004, Gnpnat1, Tmem230, Stat6, Rab12, Poldip2, 4930408O17Rik, Elavl4, S1pr2, Abhd14a,
Cdc25b, A830005F24Rik, Pum1, Arih1, Ube2e2, Wdr83, Wars2, Apod, Tex19.1, Pjvk, Arsb, Manba, Psmb7, Aldh18a1, Fam98c, Nucb1, Arl4c, Rpgrip1l, Lzic, Rexo5, Nfs1, Sh2b3, Pspc1, Pde7a, Nt5c2,
Pcbp2, Ccdc163, Uxs1, Bmyc, Sdf4, Mpnd, Trp53inp1, Eml5, Ctbp2, Ptms, Tmem242, Tpbg, Rbsn, Usp43, Dnajc13, Slc48a1, Tal1, Cggbp1, Ss18l2, Parvb, Lcor, Kat7, Trp53, Zfp853, Akt3,
Nt5dc1, Immp2l, Rab3il1, Pstpip1, Apoc1, Strip1, Sipa1, Uchl3, Lmnb1, Pmepa1, Ltbp4, Nol9, Prpf19, Epn1, Zbtb16, Plcb1, Pik3ip1, U2af1l4, Nr4a1, Map3k12, Enox1, Calm3, Katnb1, Alg11, Fbxw11,
Ubxn8, Mapk8ip1, Abcg1, Tyw1, Cryzl1, Snx27, Cdipt, Chd6, Mybpc3, Oas3, Rfc1, Acad10, P2rx5, Qdpr, Zfp420, Edrf1, Coprs, Rnf26, Shfl, Pank3, Mad1l1, Lemd3, Bcl2, Krtcap2, Eif3g,
Nif3l1, Zfp422, Dicer1, Gm5444, Vps53, Acaa2, Ppm1a, Ankrd13b, Wdr12, Pfn2, Il1rn, Igsf9, Cfap20dc, Nap1l1, Cenpi, Ccna1, Wdr73, Lancl1, Pde4dip, Mettl26, Fam216a, Eed, Tmx4, Herc2, Fbxw9,
Dhrs11, Cox4i1, Bmi1, Glud1, Lgr6, Plpp4, Dmtf1, Spata33, Kcng3, Rps24, A330017A19Rik, Cdkl3, Ubr4, Mrpl27, Mypop, Shc2, Rtn4, Pofut2, Glra1, Eif3k, Sdhd, Zfp704, Ube2n, Ank3, Orm3,
Pik3r3, Nkap, Acadsb, Iah1, Prkce, Tacc3, Msantd2, Naga, Oma1, Bcl2l13, Snx29, Erc1, Sf3a2, Egfl7, Pknox1, Swi5, Psma3, Chchd1, Dcaf15, Mcemp1, Carhsp1, Gldc, Mrpl46, Ccdc88c, Denr,
Ung, Panx1, Top2b, Trps1, Begain, Get4, Traf4, Ppp1r36dn, H2ac20, Aven, Ifrd1, Rpl28, Caml, Pet100, Ptger4, Fbxl5, Sh3gl1, H2ac11, Foxk1, Sfpq, Lig1, Dusp23, Nop58, Crk, Cox17,
Arl6ip6, Map3k8, Zfp101, Man2b2, Rfc3, Mrpl45, Ptpn6, Btbd3, Arid5b, Popdc3, Csde1, Macrod2, Aurkb, Topors, Mfap3l, Cstf1, Phtf1, Bzw2, Chmp3, Ssx2ip, Zfp641, Siglecg, Atp6v1f, Umad1, Cdh4,
Sgce, Isyna1, Dnajc7, Dhcr7, Tmem237, Ska1, Cyp46a1, Smap1, Gm10699, Mtg2, Sec31a, Cdt1, Polr2f, Rps7, Faf2, Stk40, Hira, Lsg1, Npepl1, Nhsl2, Hsd17b14, Rrp1b, Rpl18, Tmem68, Pomgnt2,
B4galt4, Rcbtb1, Alpl, Sarnp, Dctpp1, Cox8a, Ift122, Zfp800, Ddx27, Slc35c1, Rexo2, Zfp809, Yeats4, Tmem11, Immt, Tmem51, Ephb2, Atad1, Gtf2f2, Sos2, Ahnak, Bcl2a1b, Anapc5, Klhl36, Trim8,
Pum2, Aox1, Ccdc77, Exosc4, Cdkn1c, N4bp2, Cntrob, Kcnj12, Ahdc1, Yif1a, Acp6, Use1, Batf3, Ndufaf5, Vps35l, Washc1, Fam162a, Mrps33, Rps4x, Slc25a42, Arhgef10, Brms1, Dcbld2, Mroh4, Ugdh,
St7, Plat, Zbtb46, Polr3f, Sez6, Camk2b, Pgghg, Rpl5, Hsp90aa1, Kdm5a, Zfp882, Dcaf6, Cebpz, Prkar2a, Blvrb, Pacsin1, Arid4a, Capzb, Coq8a, Actg1, Tlnrd1, Dvl2, Cog5, Gm10406, Limk2,
2810021J22Rik, Cyb561d1, Cry1, Zfp513, Klf13, Gli2, Atg9b, Bms1, Slain2, Eno4, Arhgef26, Cldn15, Snx15, Cenpp, Commd2, Fbf1, Sigirr, Fan1, Haus6, Slc43a1, Ctnnb1, Zc3h3, Acadm, Parn, Fkbp15,
Wwtr1, Atp5pf, Lrfn1, Rnf214, Cuedc1, Uso1, Elavl1, Arfgap1, Zfp825, Ikbkb, Tfap4, Tspan2, Metap1d, Parp12, Spice1, Oasl2, Mipol1, Rnf217, Selenok, Ferry3, Arhgef11, Slc2a8, Ufsp1, Tbcd, Nkiras1,
Zfp689, Ttf1, Atxn7l2, Spryd4, Gpc3, Sh3bp1, Foxc1, Dnajb3, Ppp1r9a, Ttc29, Mlf1, Chst12, Sdr39u1, Fbxw7, Hp1bp3, Ndufab1, Hal, Chrm3, Snx14, Abr, Acap2, Rpn1, Ulk1, Slc2a4, Bud31,
Dis3l, Otud4, Nsun3, Cox7a1, Nrxn2, Dhcr24, Rbbp5, Acot8, Psd2, Otulin, Sec14l1, U2surp, Arpc5, Rpl7, Acad9, Net1, Mtrr, R3hcc1l, H2bc18, Ccnc, Rfxank, Sod1, Calca, Lilrb4b, Gabrb3,
Rap1gap, Soat2, Mcee, Cetn3, Rnf114, Eif2s3x, Pphln1, Ppp1cc, 2410002F23Rik, Arhgap39, Zfp958, Fkbp7, Stard9, Lap3, Cgrrf1, Efna5, Sesn1, Tfam, Mroh2a, Unc50, Trappc2b, Apex1, Atxn7l3, Cdx1, Dram1,
Mbtd1, Eif4e2, Gpaa1, Tg, Agap1, Depdc1a, Eif4g1, Tor1b, Lrrc45, Heyl, Gtf2h2, Malt1, Cenpl, Vps28, Prr7, Dpp9, Tle5, H2ac22, Slf2, Pcdhgc3, Irf2bp1, Hnrnpa0, Rpl29, Mark3, Ptprt,
Tdrd3, Polr1d, Pdgfrl, Duxf3, H2az1, Zfp763, Brca2, Slc22a5, Hebp1, Rragc, Runx1t1, Shank1, Cabp7, Hs1bp3, Nelfcd, Tubgcp4, Prn, Etl4, Cnot9, Ilf2, Mob3a, Pagr1b, Elac1, Sh3bp5l, Klf4,
Lfng, Btbd2, Hic2, Shisa5, Nmrk1, Klhdc10, Ttc28, Hadhb, Retreg1, Srsf12, Dact1, Fezf1, Ssb, Mier1, Pip5k1c, Gm13889, Nup133, Clic4, Ccna2, Cage1, Cyb561, Smdt1, Rlf, Ndfip2, Ddah1,
Ebf2, Tarbp1, 9430097D07Rik, Ebf4, Rps27a, Setmar, Ubr3, Spata2, Aasdhppt, Fam169a, Mcmbp, Ephb4, Hnrnpa3, Lims1, Synj2, Ppp1r14b, Hyls1, Ugp2, Bmp4, Micos10, Qsox1, Tomm34, Qki, Lrrc24, Ptdss2,
Tbc1d23, Impdh2, Prkcsh, Sdcbp, Pakap, Vmn1r40, Cep41, Nckipsd, Exoc5, Magi3, Terf2ip, Srsf1, Rpl7a, Actr1a, Tfe3, Dll4, Diablo, Pabpc1, Eif4e, Shcbp1l, Slc35b3, Usf2, Adamtsl4, Ubtd1, Ccnf,
Pex11g, Laptm4a, G6pc3, Mtmr4, Cenpc1, Txndc12, Wwc1, Lypd6b, Itgb3, Rpl34, Thoc1, Igdcc3, Chst10, Tbc1d8b, Ccdc141, Rufy2, Tma7, Rbl1, Elovl1, Ndufb2, Mtmr1, Snrpe, Stard3nl, Pate2, Stxbp6,
Prelid2, Efcab9, Slc35a3, Map2, Klhl12, Puf60, Slc44a5, Klc1, Barhl2, Zfp692, Rps17, Tfcp2, Bbs4, Mkrn3, Ttc32, Serpine2, Eif3j1, Ddx25, Khdrbs3, Cbr3, Dap, Ncoa1, Nrp2, Rbm38, Fpgs,
Rnf151, Rbfa, Dgkq, Zfp12, Adipor1, Dip2c, Tpp1, Ncstn, Ubc, Slc30a1, Atp9b, Macf1, Fbxo9, Rbpms, Nmd3, Gm10717, Sdk1, Eef2kmt, Ube2f, Bcas3, Hint3, Anapc13, Riok1, Mrpl16, Dnajc5,
Smg1, Zfx, Alg13, Mlx, Dlst, Esrra, Pafah2, Foxo6, Acbd3, Macrod1, Rab22a, Spsb2, Lca5, Bap1, Tnfrsf1a, Ythdf2, Tceanc2, Mocs1, Sbno2, Gatad1, Cxcl10, Cpne3, Abcc1, Vav2, Dpf2,
Tnfsfm13, Gorasp1, Kbtbd8, Snrnp40, Bcar3, Nup42, Kat14, Gria2, Nfat5, Bcl2a1c, Ubp1, Taf6, Smpd4, Tmem35b, Tafa2, Hmg20b, Map2k1, Tln1, Tmem268, Gkap1, Coq4, Plpp1, Ube3c, Pcolce2, Hectd4,
Scube1, Gnptg, Aadat, Zfp365, Fkbp1a, Gemin4, Serpinb6a, Derl1, Brix1, Wnt6, Ube2d3, Vegfb, Sike1, Fads1, Cdc42bpa, Zdhhc17, Gm10720, Phf2, Utp15, Timm17b, Gsto1, Nfkbiz, St6galnac3, Erg28, Dlg5,
Phf19, Pdia4, Wdr53, Plcb3, Grid2, Zfp617, Cope, Mettl25b, Hepacam2, Lamtor1, Bsg, Dnaja1, Hip1r, Bcar1, Srr, Armc9, Psip1, Atp2c2, Tubd1, Cpxm1, Ccdc159, Efcab7, Fyn, Vps72, Icosl,
Mtmr10, Sox11, Ndufv1, Pxk, Kcna2, Pask, Galnt1, Ube2ql1, Cox6c, Polr1g, AU040320, Gadd45a, Zdhhc12, Cep57, Rad54l2, Cibar1, Arl3, Utp3, Pcyt2, Wipf1, Snai1, Mrpl37, Hnrnpr, Tmem14c, Pias4,
3110001I22Rik, Mycbp2, Lrrc8d, Zhx3, Mecom, Stip1, Cdc37, Spry2, Slc12a6, Ipo5, Haus1, Armc8, Wnt5b, Bcat2, Hus1, Bcl9, Rasa1, Acsl1, Hccs, Uqcc2, Ccnd1, Bnip3l, Pih1d2, Rnf169, Tbc1d22a,
Hectd1, Plxna1, Hdac4, Luc7l3, Cbarp, Slc1a2, Ankfy1, Gm43738, Nip7, BC025920, Scrn3, Zfp652, Zfp292, Itpr1, Rcan1, Ftsj1, Actl6a, Ranbp10, Lpcat1, Zfp84, Myo10, Cdk4, Aig1, Id3, Wdcp,
Mlst8, Arb2a, Kcnj4, Srrm4, Eaf1, Dhrs7, Sec24d, Med12l, Dcbld1, Ipo11, Ajap1, Cfap299, Cdk11b, Crebl2, Rab21, Kcnmb4, Srd5a3, Traf3, Fam227a, Spring1, Ulk4, Mkrn2, Rbmx2, Tbc1d5, Cep19,
Erich1, Rars2, Bicdl1, Slco3a1, Trpm7, Gm10840, Rrm1, Elp1, Mtss1, Trp53i11, Gm8113, Trim56, Prim2, Myo5b, Gnb2, Cpt1a, Aldh7a1, Xpo1, Nckap1, Ubl7, Uhmk1, Psmf1, Isl1, Slc27a4, Atp5mc1,
Ryr2, Nrdc, Ptpn2, Cdk12, Phax, Ctsd, Tex9, Zcwpw1, Akap9, Ankrd50, Stx6, Pbld2, Pip4k2b, Ca2, Zfp160, Pcna, Tomm5, Bloc1s2, Nanp, Tmem120a, Pex13, Phykpl, Nsa2, Ikbip, Cenpe,
Nub1, H3c2, Lgals3, Tm2d2, Ttc27, Map3k10, Sephs1, Gpr180, Lce3b, Rassf7, Smad7, Slc12a2, Adss2, Mrtfb, Srsf4, Cgref1, Ndufaf8, Tead3, Ppil4, Adipor2, Thg1l, Tsen54, Larp4b, Nudt13, Mien1,
Bmp7, Ski, Lonrf2, Lrig2, Ro60, Pde1b, Stau2, Cdca7, Tsr1, Vma12, Tmem132a, Hmgcs1, Ldlrad4, Vps50, Fam50a, Atp8b4, Patz1, Pcbp3, Rab1a, Tnfsf9, Babam2, Abi2, A730049H05Rik, Ppp1r13b, Gadd45g,
Tbc1d14, Topbp1, Setd3, Acly, Bend4, Ess2, Matn3, Nphp1, Cnih2, Rspry1, Gmeb1, Frk, Nipbl, Gnl3, Mrpl34, Rffl, Lemd1, Ankib1, Hectd3, Ak9, Ikzf5, Prrc1, Chst2, Dolk, Noc2l,
Trappc11, Ccdc134, Sox5, Gpatch1, Sav1, Rasl10b, Lrrc41, Notch1, Arhgap4, Kmt2b, Atn1, Rps6ka1, Rnaseh2a, Alg3, Troap, Sh2b2, Trir, Surf2, Kansl2, Dnaaf19, Ano6, Mapk9, Zc3hav1l, Usp38, Arhgap44,
Gnpda2, Sash1, Naa35, Igfbp2, Polr1has, Zkscan3, Med6, Oard1, Pigyl, Zfp764l1, Arl14, Aida, Med12, Plekhm1, Actr1b, Vti1b, Parl, Stub1, Ndrg3, Mrps24, Gng8, 2210418O10Rik, Tcf25, Bbs12, Zfp867,
Htatsf1, Ltv1, Gpn1, Syn3, Zfp740, Atp6v1c1, Pced1b, Taf5, Nectin3, Pax5, Mak16, Gmcl1, Samd4, Tmc6, Mon2, Chmp4c, Dph7, Nab1, Tmub2, Kdm5c, Zranb3, Emp3, Hsd17b4, Ndufv3, Tiprl,
Itm2b, Acss1, Aurkc, Ptp4a1, Nudt16, Dmac2l, Trappc6b, Camkk2, Dnajc3, Zfp219, Pgam1, Atosb, Ccr5, Tsen15, Hnrnpm, Fntb, Inpp5b, Tmem240, Celf5, Agfg1, Taf7, Supt6, Gart, Atxn3, Ddr1,
Traf6, Pigk, Stum, Pnpo, Kdm4d, Mob2, Bbof1, Faf1, Mapk8, Cbln1, Plcxd2, Gpank1, Zfp462, Cys1, Haus3, Bnc2, Fis1, Tmem201, Tstd2, Vmn1r53, Ccn2, Lamc2, Usp21, Zgrf1, Dnai4,
Pih1d1, Rgp1, Ssc4d, Plek, Hspbap1, Brwd1, Fosl2, Zfp661, Tm9sf2, Zmynd8, Kctd3, Rev3l, Rtkn2, Rnf44, Ier3ip1, Lrrc1, Ctnnbl1, Recql5, Atg12, Gatad2b, Bivm, Usp2, Zfp658, Mgat3, Plaa,
Gm20604, Vmac, Hikeshi, Efna1, Sox7, Mrpl11, Abcc4, 4930404H24Rik, Zcchc9, Cep135, Hif1a, Cdc34, Wdr26, Cd63, Camsap1, Sp3, Sf3b4, Haspin, Dtymk, Bdp1, Ankzf1, Rnf144b, Adrm1, Pym1, Uspl1,
Cops9, Pdcd6, Gde1, Ythdc2, Rplp1, Proser1, Mxd1, Fam171a1, Dennd6a, Fa2h, Ido2, Erlin2, Skil, Ube2s, Megf8, Gpatch8, Wdfy1, Cdk8, Hexd, Shf, Fdxr, Ccdc137, Megf9, Aggf1, Zfp277,
Sema7a, 1810049J17Rik, Pfkfb3, Safb, Glmp, Copg1, Vamp4, Spats2, Zzz3, Dhx30, Adgrl3, Crtc2, Loxl3, Anapc11, Cacfd1, Zdhhc23, Coa5, Gm20715, Rhebl1, Dpyd, Ndufb9, Hars2, Rplp0, Rbm12b1, Fnbp1,
Mis18a, Derl2, Gm20422, Kdm4a, 4933408J17Rik, Gnai2, Fam193a, Pole4, Tars2, Erlec1, Zfp60, Taf6l, Cep128, Spred3, Lonrf3, Trib2, Rae1, Sgpl1, Rbm24, Ntaq1, Anks6, Phf23, Rgs12, Tmem248, Ttc34,
Lrrcc1, Hnrnpdl, Adam17, Bahd1, Panx2, Cnp, Pigg, Zfp114, Ptgr3, Hdac1, Kin, Rhoa, Slit2, Gm4491, Prdm9, Lats1, Spa17, Nhlrc3, Arl6ip4, Pank2, Arhgap1, Sik2, Adgrb1, Ift54, Nup43,
Zfp428, Ppp2r5a, Cacna2d2, Txndc9, Kif3a, Lrrc36, Tzmp1, St8sia1, Ube2c, Wasl, Dcun1d4, Vps35, Utp6, Ppp1r26, Cd80, Apba1, Gm20449, Ppif, Ripk1, Pcgf6, Fastkd2, Kctd19, Ttc33, Ets1, Serinc1,
Egln1, Zfp354c, Eps8, Slc11a2, Atp8b2, Dyrk3, Sinhcaf, Gpbp1, C8b, Hyi, Clec2l, Zfp593, Spop, Zfp871, Cox7b, Wdr74, Kcnh4, Ssh1, Oser1, Epb41l5, Edem1, Ier5l, Tbc1d10b, Sntb1, Rbmx,
Ttc39c, Dbndd2, Srcin1, Akap10, Dock8, Selenow, Psmd1, Msx1, Hspa4l, Lmf2, Mgarp, Timp1, Nxf1, Tmeff2, Cd74, Vps13a, Ctnnal1, Ephb6, Arrdc3, Oxr1, Ptma, Rnf208, Ccdc149, Timm9, Tmem164,
Rmnd1, Pclaf, Rfc2, Gm10722, Aqr, Lsm7, Arrdc1, Fbxo15, 3830408C21Rik, Id2, Acp1, Cmip, Nr2c2, Nudt19, Zfp82, Ankrd9, Caap1, Cactin, Tlx2, Med30, Il10rb, Snrpa, Mob3b, Dhrs1, Ube2k,
Commd4, Stk11ip, Rpusd1, Plscr1, Pi4ka, Haus8, Pick1, Dele1, Mtf1, Fancm, Zfp609, Fgf18, Asphd2, Cd276, Chaf1b, Commd1, Pcdh10, Sub1, Wbp4, Med8, Ints8, Pus3, Zfp866, Rlim, Tmtc4,
Zfyve26, Mtmr9, Tnrc6c, Rc3h2, Ogfr, Gbp2, Rab3a, Atp5mg, Nkain1, Pik3r5, Idnk, Frs3, Qars1, Tvp23b, Gpr3, Nuf2, Ssmem1, Drosha, Hdc, Shisa7, Ints10, Rasd1, Entpd5, Ormdl2, Gnl3l,
Fbxo24, Cenpa, Nucb2, Gle1, Zfp397, Maea, Vps11, Ppm1k, Dnajc30, Prkag1, Tcte2, Trub2, Dzank1, Arl2bp, Ppa1, Zkscan2, Fam174a, Ubqln4, Rnf141, Fah, Cmc1, 2010109A12Rik, Acbd6, Bola2, Vstm2a,
Akap8, Acads, Tusc1, Zpbp2, Nktr, Atp2a2, Fbxl3, Pdxk, Tram2, Zfp553, Dapk2, Pitpnm1, Parp3, Gar1, Tbx15, Nmt2, Aldh8a1, Pld6, Gtpbp6, Pde8a, Btf3l4, Aebp2, Scara3, Brsk2, Hddc2,
Nxpe3, Tgm2, Nkrf, Ppt2, Ppp1r7, Sell, Ell, Bri3bp, Gpx4, Bola1, Abca1, Tnfaip6, Tmed8, Mif, Birc5, Secisbp2l, Fbxw2, Oxnad1, Usf1, Prep, Zkscan17, Ap3s2, 9130213A22Rik, Armcx4, Ints3,
Trhde, Btbd9, Nlrp3, Comtd1, Snrpd2, Arv1, Sult4a1, Med19, Bcap29, Rlbp1, Itga6, Plscr3, Tbc1d2b, Mtfr1, Plk2, Klhl35, Dmrta2, Thoc3, Pgm3, Slfn9, Rpl37a, Xylt1, Upf1, Mrps18b, Brd2,
Cep126, Adap2, Plch2, Psmd5, Cd47, Blvra, Tpp2, Tatdn1, Ggact, Ppp3cc, Kif26b, Dbf4, Tchp, Nudt17, Ampd2, Cmss1, Capn2, Sec24b, Itpr2, Lpin2, Msi2, Zbtb39, Pgap2, Seh1l, Sidt2,
Ino80d, Cstf2t, Gapdh, Nufip1, H2bc3, Kat5, Aph1a, Armcx1, Rnf6, Adgre5, Prpf8, Jmjd1c, Acss2, Nacc2, Pisd, Eif2ak2, Cdc73, Fam151b, Tbc1d12, Zfp87, Spi1, Nup205, Mfn1, Klf2, Akap11,
Cptp, 2310009B15Rik, Sfxn4, Tex264, Raph1, Pcnx1, Vps16, Phyhipl, Pard6g, Aptx, Aldh16a1, Podxl, Dusp8, Nfil3, Snrpd1, Rnf115, Rgs19, Nsd3, Heatr1, Arpc1a, Cx3cl1, Rpusd2, Dars1, Zfp959, Osbp
